microRNA: gga-miR-9-5p
Species: Gallus gallus
Database: miRDB v6.0
Method: targets predicted by MirTarget, scored from 50 to 100; a score above 80 is most likely real

Predicted targets, score 80 to 90 (150):
- ABHD10 (abhydrolase domain containing 10)
- ACSBG2 (acyl-CoA synthetase bubblegum family member 2)
- ADAMTS3 (ADAM metallopeptidase with thrombospondin type 1 motif 3)
- ADAT1 (adenosine deaminase, tRNA specific 1)
- AK4 (adenylate kinase 4)
- AMDHD2 (amidohydrolase domain containing 2)
- AMER1 (APC membrane recruitment protein 1)
- AMOTL2 (angiomotin like 2)
- ANKRD12 (ankyrin repeat domain 12)
- ANKRD29 (ankyrin repeat domain 29)
- ANO1 (anoctamin 1)
- ANO5 (anoctamin 5)
- AP3B1 (adaptor related protein complex 3 beta 1 subunit)
- AP3M1 (adaptor related protein complex 3 mu 1 subunit)
- ARFGEF2 (ADP ribosylation factor guanine nucleotide exchange factor 2)
- ARHGEF5 (Rho guanine nucleotide exchange factor 5)
- ASIC1 (acid sensing ion channel subunit 1)
- B4GALT6 (beta-1,4-galactosyltransferase 6)
- BRPF3 (bromodomain and PHD finger containing 3)
- CAPZA1 (capping actin protein of muscle Z-line alpha subunit 1)
- CCDC43 (coiled-coil domain containing 43)
- CDYL2 (chromodomain Y-like 2)
- CHPT1 (choline phosphotransferase 1)
- CLOCK (clock circadian regulator)
- CNOT7 (CCR4-NOT transcription complex subunit 7)
- COL26A1 (collagen type XXVI alpha 1 chain)
- CORO2A (coronin 2A)
- CPEB2 (cytoplasmic polyadenylation element binding protein 2)
- CPEB4 (cytoplasmic polyadenylation element binding protein 4)
- CRIM1 (cysteine rich transmembrane BMP regulator 1)
- CSGALNACT1 (chondroitin sulfate N-acetylgalactosaminyltransferase 1)
- CSNK1A1 (casein kinase 1 alpha 1)
- CTDP1 (CTD phosphatase subunit 1)
- CTNNA1 (catenin alpha 1)
- CYYR1 (cysteine and tyrosine rich 1)
- DIO2 (deiodinase, iodothyronine type II)
- DMRT2 (doublesex and mab-3 related transcription factor 2)
- DR1 (down-regulator of transcription 1)
- DSCC1 (DNA replication and sister chromatid cohesion 1)
- DTD1 (D-tyrosyl-tRNA deacylase 1)
- EP300 (E1A binding protein p300)
- EPAS1 (endothelial PAS domain protein 1)
- ESRP2 (epithelial splicing regulatory protein 2)
- FAM199X (family with sequence similarity 199X)
- FAM46D (family with sequence similarity 46 member D)
- FBLN5 (fibulin 5)
- FBN2 (fibrillin 2)
- FBXO44 (F-box protein 44)
- FBXW2 (F-box and WD repeat domain containing 2)
- FGD6 (FYVE, RhoGEF and PH domain containing 6)
- FOXI3 (forkhead box I3)
- FREM1 (FRAS1 related extracellular matrix 1)
- FXR1 (FMR1 autosomal homolog 1)
- FYTTD1 (forty-two-three domain containing 1)
- GLA (galactosidase alpha)
- GNS (glucosamine (N-acetyl)-6-sulfatase)
- GOT1 (glutamic-oxaloacetic transaminase 1)
- GPBP1L1 (GC-rich promoter binding protein 1 like 1)
- GPR137C (G protein-coupled receptor 137C)
- GRIK3 (glutamate ionotropic receptor kainate type subunit 3)
- GUCY1A2 (guanylate cyclase 1 soluble subunit alpha 2)
- HES1 (hes family bHLH transcription factor 1)
- HIC2 (hypermethylated in cancer 2)
- HIPK3 (homeodomain interacting protein kinase 3)
- HMGXB3 (HMG-box containing 3)
- HOPX (HOP homeobox)
- HPS4 (HPS4, biogenesis of lysosomal organelles complex 3 subunit 2)
- ILDR1 (immunoglobulin like domain containing receptor 1)
- INSYN2B (inhibitory synaptic factor family member 2B)
- KCNH5 (potassium voltage-gated channel subfamily H member 5)
- KCNMB2 (potassium calcium-activated channel subfamily M regulatory beta subunit 2)
- KIAA0930 (KIAA0930)
- KIAA2013 (KIAA2013)
- LARP1B (La ribonucleoprotein domain family member 1B)
- LGMN (legumain)
- LIN28B (lin-28 homolog B)
- LSM14A (LSM14A, mRNA processing body assembly factor)
- LZTS3 (leucine zipper tumor suppressor family member 3)
- MAEA (macrophage erythroblast attacher, E3 ubiquitin ligase)
- MAGT1 (magnesium transporter 1)
- MAP1B (microtubule associated protein 1B)
- MAP3K1 (mitogen-activated protein kinase kinase kinase 1)
- MCTP2 (multiple C2 and transmembrane domain containing 2)
- MEGF10 (multiple EGF like domains 10)
- MIER3 (MIER family member 3)
- MTMR2 (myotubularin related protein 2)
- MYH9 (myosin, heavy chain 9, non-muscle)
- NAP1L1 (nucleosome assembly protein 1 like 1)
- NRP1 (neuropilin 1)
- ONECUT3 (one cut homeobox 3)
- OXSR1 (oxidative stress responsive 1)
- PANK2 (pantothenate kinase 2)
- PAWR (pro-apoptotic WT1 regulator)
- PCDH7 (protocadherin 7)
- PDE3B (phosphodiesterase 3B)
- PGRMC2 (progesterone receptor membrane component 2)
- PHTF2 (putative homeodomain transcription factor 2)
- PIK3CG (phosphatidylinositol-4,5-bisphosphate 3-kinase catalytic subunit gamma)
- PPIP5K2 (diphosphoinositol pentakisphosphate kinase 2)
- PPM1G (protein phosphatase, Mg2+/Mn2+ dependent 1G)
- PPTC7 (PTC7 protein phosphatase homolog)
- PTER (phosphotriesterase related)
- RAB19 (RAB19, member RAS oncogene family)
- RAB34 (RAB34, member RAS oncogene family)
- RAB40B (RAB40B, member RAS oncogene family)
- RBFOX2 (RNA binding fox-1 homolog 2)
- RBMS1 (RNA binding motif single stranded interacting protein 1)
- REST (RE1 silencing transcription factor)
- RNF151 (ring finger protein 151)
- RNF5 (ring finger protein 5)
- RTN4RL1 (reticulon 4 receptor like 1)
- RTTN (rotatin)
- SCIN (scinderin)
- SDF2 (stromal cell derived factor 2)
- SEC31A (SEC31 homolog A, COPII coat complex component)
- SERINC5 (serine incorporator 5)
- SIPA1L2 (signal induced proliferation associated 1 like 2)
- SIX5 (SIX homeobox 5)
- SKP1 (S-phase kinase-associated protein 1)
- SLC17A9 (solute carrier family 17 member 9)
- SLC20A2 (solute carrier family 20 member 2)
- SLC25A36 (solute carrier family 25 member 36)
- SLC35B3 (solute carrier family 35 member B3)
- SLC38A10 (solute carrier family 38 member 10)
- SLC9A9 (solute carrier family 9 member A9)
- SMARCD2 (SWI/SNF related, matrix associated, actin dependent regulator of chromatin, subfamily d, member 2)
- SPG20 (spastic paraplegia 20 (Troyer syndrome))
- SPTLC2 (serine palmitoyltransferase long chain base subunit 2)
- STC1 (stanniocalcin 1)
- STMN1 (stathmin 1)
- SULT6B1L (sulfotransferase family, cytosolic, 6B, member 1-like)
- SYNJ1 (synaptojanin 1)
- TBC1D22A (TBC1 domain family member 22A)
- TBPL1 (TATA-box binding protein like 1)
- TECRL2 (trans-2,3-enoyl-CoA reductase like 2)
- TENT5A (terminal nucleotidyltransferase 5A)
- TFRC (transferrin receptor)
- TLK1 (tousled like kinase 1)
- TMX4 (thioredoxin related transmembrane protein 4)
- TNC (tenascin C)
- TNFAIP8 (TNF alpha induced protein 8)
- TRAF3 (TNF receptor associated factor 3)
- UBFD1 (ubiquitin family domain containing 1)
- UHRF1 (ubiquitin like with PHD and ring finger domains 1)
- ULK2 (unc-51 like autophagy activating kinase 2)
- WDTC1 (WD and tetratricopeptide repeats 1)
- WSB1 (WD repeat and SOCS box containing 1)
- YBX3 (Y-box binding protein 3)
- ZBTB44 (zinc finger and BTB domain containing 44)
- ZFR2 (zinc finger RNA binding protein 2)

Predicted targets, score 90 to 100 (96):
ADCY5 ADGRA2 ANKRD13A ANTXR2 AP1S2 ARHGAP8 ARID1B ARPC1A ASXL3 ATE1 ATG14 ATL2 BEND3 C21orf91 CA13 CARD19 CCNG1 CD200 CD47 CDC14B CDC42EP1 CDC73 CDKL5 CELF6 CMTM7
CNNM2 CNOT6L CPEB3 CREG2 DGKB DSE EIF4E3 EMB FAM155B FBN1 FOXN2 GDNF GPRIN2 HCFC2 HNRNPA2B1 IGF2BP3 KCNJ6 KCTD10 KIF13A KIF20A LDLRAP1 MAT2L MBTPS1 MDGA1 MESDC1
MYO1C NEO1 NFATC3 NOX4 NPHP1 NUTF2 ONECUT1 ONECUT2 PCGF6 PHLDA2 PIP4K2B POU2F1 PRDM1 PRDM6 PRTG PXDN RBM20 RBMS3 RGL4 RNF111 SAMD11 SBNO2 SCFD1 SCUBE1 SEPTIN14
SGMS2 SIRT1 SLC27A4 SNX25 SNX7 STAM STK38 TBC1D4 TENM1 TES TESK2 TRERF1 TSC22D2 UBE2Z UBE3C VAV3 VCL VGLL4 WASF2 ZBTB41 ZBTB7C

Transcript models since retired from RefSeq, score 80 or more (116):
XM_001232443, XM_001235392, XM_003642123, XM_004936503, XM_004941095, XM_004941096, XM_004941529, XM_004943460, XM_004944689, XM_004949235, XM_004949410, XM_015275676, XM_015275955, XM_015276108, XM_015276109, XM_015276512, XM_015276513, XM_015276514, XM_015276562, XM_015277408, XM_015277409, XM_015277531, XM_015277532, XM_015277887, XM_015277890,
XM_015277891, XM_015278073, XM_015278191, XM_015278746, XM_015279767, XM_015279768, XM_015279771, XM_015279772, XM_015279773, XM_015279774, XM_015280040, XM_015280557, XM_015280558, XM_015280559, XM_015280560, XM_015280562, XM_015280614, XM_015281742, XM_015281876, XM_015281877, XM_015281879, XM_015281996, XM_015282611, XM_015282612, XM_015282613,
XM_015283710, XM_015283860, XM_015284394, XM_015284396, XM_015284397, XM_015284398, XM_015284454, XM_015284547, XM_015285083, XM_015285308, XM_015285485, XM_015286159, XM_015286180, XM_015286243, XM_015286869, XM_015286870, XM_015286871, XM_015287669, XM_015287771, XM_015287818, XM_015287823, XM_015287962, XM_015287979, XM_015288009, XM_015288046,
XM_015288060, XM_015288062, XM_015288065, XM_015288075, XM_015288085, XM_015289626, XM_015290295, XM_015290721, XM_015290722, XM_015290725, XM_015290726, XM_015291005, XM_015292214, XM_015292610, XM_015293057, XM_015293116, XM_015293413, XM_015293414, XM_015293415, XM_015294772, XM_015295744, XM_015295745, XM_015295993, XM_015296090, XM_015296726,
XM_015296882, XM_015296884, XM_015298031, XM_015299023, XM_015299047, XM_015299096, XM_015299375, XM_015299376, XM_015299519, XM_015301620, XM_015302343, XM_415943, XM_416948, XM_419777, XM_421005, XM_426077
